Organism: Sus scrofa
Source: Gene Ontology annotations
Aspect: biological process
Evidence codes: IEA electronic annotation

Genes annotated directly: involved in, IEA (5):
- ABCA12 (ATP binding cassette subfamily A member 12)
- ABCA13 (ATP binding cassette subfamily A member 13)
- LIPG (lipase G, endothelial type)
- NR1H2 (nuclear receptor subfamily 1 group H member 2)
- NR1H3 (nuclear receptor subfamily 1 group H member 3)

Further genes annotated to more specific terms (16):
TREM2, EEPD1, LDLRAP1, ABCA1, ABCG4, ABCA3, APOA1, PPARG, MPO, ADIPOQ, ABCA5, GPS2, CES1, ABCA8, APOE, PON1

GO term: positive regulation of cholesterol transport
Any process that activates or increases the frequency, rate or extent of the directed movement of cholesterol into, out of or within a cell, or between cells, by means of some agent such as a transporter or pore.
Identifier: GO:0032376
Synonyms: up regulation of cholesterol transport; up-regulation of cholesterol transport; upregulation of cholesterol transport
Parent terms: is a positive regulation of sterol transport; is a regulation of cholesterol transport
Regulates: positively regulates cholesterol transport
Child terms with annotated genes: positive regulation of cholesterol efflux (16); positive regulation of intracellular cholesterol transport (2); positive regulation of reverse cholesterol transport (1); positive regulation of cholesterol import (1)
